CLOCK (clock circadian regulator)
Homo sapiens, ChEA3 tissue library, muscle

Content: genes co-expressed with the factor in samples of this tissue

Co-expressed genes (300):
ARFGEF1 USP34 RANBP2 DMXL1 BLTP3B APC ZBED6 UBR1 ERCC6L2 WDFY3 ELK4 DST ALMS1 BRAF ATAD2B LNPEP ZNF81 ZNF148 RICTOR NHLRC2 BRWD1 ZNF800 MKLN1 DENND4A NAA25
SETD2 CPLANE1 SCAF11 ARHGEF12 MAP3K2 XRN1 CHD9 MLH3 BIRC6 BRD10 AC092881.1 GDAP2 VPS13C DICER1 HOOK3 BDP1 VCPIP1 MED13 PHC3 ZNF644 SENP6 ANKRD17 ZNF782 ZNF510 MGA
ZNF507 PIK3CA ZNF460 HELZ ICE1 LARP4 GPATCH2L PHF3 NF1 ATG2B ZNF484 CACUL1 UBR5 CAMSAP2 DOP1A FBXO30 ZNF407 LMBRD2 WAPL RC3H1 ZNF587B TET2 USP32 CRYBG3 TASOR2
BLTP1 ARHGAP5 OTULIN RNF169 GAPVD1 PIKFYVE PCF11 RALGAPA1 RAPGEF6 PHIP NFAT5 ZNF451 WDR7 INO80D TAS2R30 TRIP12 AKAP11 ZNF292 PCNX1 ATRX RBAK NIPBL SPAG9 NUFIP2 MYO9A
SNX13 ATR ANKRD12 ASH1L BPTF DCUN1D1 CTD-2381F24.1 ARID2 MTMR9 AP000769.1 ERBIN SPG11 DDX18P1 CCNT1 ZBTB37 NBEAL1 TNRC6B RALGAPA1P1 ANKRD26 PPP6R3 PCNX4 PURA NPAT LCOR TAS2R31
RNF180 CEP350 CAPN7 RRP8 RB1CC1 AKAP9 MAP4K3 FANCM YTHDC2 TRIP11 SETX POLK SMAD4 DDX6 SCAF8 RP11-526D8.11 BAZ2B TMEM33 ZDHHC21 CEP97 NEMF ZNF573 RTTN USP9X ITPR2
LTN1 DHX36 NRIP1 ZNF780B PSMD10P1 AHCTF1 ZFX HIPK3 RNF19A DYRK1A PGGT1B BTBD7 SBNO1 MDM4 KMT2C AGO3 FBXL4 RAB11FIP1P1 RUFY3 FNIP1 HCFC2 ZBTB20 ZNF417 PLEKHA3 ZC3H12C
MIGA1 CEP192 UBN2 SMG1 CCDC66 NAA35 TRIM33 MEGF11 LRBA APLF TOGARAM1 LONP2 CCDC186 KANSL1L TRPM7 ZNF805 RELCH QSER1 NCOA2 LRP6 MTX3 FAM135A INPP4B LATS1 EEA1
HMBOX1 KDM4C CYLD MON2 AP1G1 TNKS RP11-176H8.1 RBM41 SLK CPEB4 PIK3C3 MED13L PEX13 CEP295 SENP5 CDK13 RC3H2 PIAS2 CACYBPP1 ATXN7 PIK3R4 HYCC2 RP11-454F8.2 TRAPPC8 ZBTB11
PCM1 HIPK1 SWT1 CENPC NR2C2 XIAP ZNF652 AP4E1 AFF4 RIF1 GSK3B ZC3H11A ARIH1 USP47 ATF7IP CRNKL1 COG5 TLK2 UBE3A ANKRD36 TENT2 ELF2 CEP85L VPS13A AHI1
CDC42BPA ZFYVE16 EFCAB13 AC002543.2 LARP1B ZNF638 RLIM KMT2E RASSF8 ZDHHC17 PTAR1 ZNF236 ROCK2 PHF20L1 ARFGEF2 ZNF189 NAA15 IKZF2 MTR MBD5 DMD DENND4C MSH3 FBXO38 TAS2R63P
PBRM1 MFAP3 ZFP30 USP45 ATM NOL9 LPGAT1 PDS5B ZNF721 MORC3 RP1-37M3.8 SYNE1 ZMYM4 PALS2 LYST RAB3GAP2 HECTD1 RP11-157K17.5 AFG2A N4BP2L2 SMG1P1 RP11-82O19.2 ETF1P2 INTS2 TAS2R18P
